Disease: T-cell lymphoblastic leukemia/lymphoma
Species: Homo sapiens
Database: DisGeNET, all sources
UMLS: C4698657
Class: Neoplastic Process

Score below 0.1, mostly text-mined (6):
- NOTCH1 (notch receptor 1)
- EPHA7 (EPH receptor A7)
- PDGFRA (platelet derived growth factor receptor alpha)
- TAL1 (TAL bHLH transcription factor 1, erythroid differentiation factor)
- TCL1A (TCL1 family AKT coactivator A)
- FIP1L1 (factor interacting with PAPOLA and CPSF1)
